Gene group: Cystatin superfamily
Species: Homo sapiens
Database: HGNC gene groups
Description: The cystatins are a family of cysteine protease inhibitors which share a sequence homology and a common tertiary structure of an alpha helix lying on top of an anti-parallel beta strand. References: PMID:19919722.
Identifier: HGNC group 964
Child terms with annotated genes: Cystatins, type 2 (CST) (16); Cystatins, type 1 (CST) (2); Cystatins, type 3 (1); Cystatins, type 4 (3)

Cystatins, type 2 (CST) (16):
CST4 CSTL1 CST12P CST9LP2 CST2 CST8 CST5 CST9 CST9L CST3 CST6 CST13P CST7 CST9LP1 CST1 CST11

Cystatins, type 1 (CST) (2):
CSTB CSTA

Cystatins, type 3 (1):
- KNG1 (kininogen 1)

Cystatins, type 4 (3):
FETUB, AHSG, HRG
